Gene list: Regulation of Immune Response (GO:0050776)
Species: Homo sapiens
Database: Enrichr library GO Biological Process 2026
Set type: genes annotated to a Gene Ontology biological process
Resource: http://www.geneontology.org/

Genes (105):
ADCY7 AHR AMBP APPL1 APPL2 B2M BCL6 BIRC2 BIRC3 C2 C3 C4A C4B C5 C6 C7 C8A C8B C8G C9 C9orf72 CARD10 CARD14 CARD9 CASP8
CD22 CD276 CD300A CD300C CD300E CD300H CD47 CFB CFP CLEC12A COL3A1 CSK CXCL13 DENND1B DHX58 ERAP1 FCGR2B FGL1 FGR FKBP1A FOXP3 GPR108 GPR151 HLA-DMA HLA-DMB
HLA-DOA HLA-DOB HLA-DPA1 HLA-DPB1 HLA-DQA1 HLA-DQA2 HLA-DQB1 HLA-DQB2 HLA-DRA HLA-DRB1 HLA-DRB3 HLA-DRB4 HLA-DRB5 HLA-G IFNL1 IL15 IL4 IL4I1 INPP5D INPPL1 IRF1 IRF4 IRF7 LAG3 LRP8
LYN MC5R N4BP1 NFE2L2 OTUD5 PDCD1 PLA2G1B PLSCR1 POMC PTPN22 RIPK3 RNF135 RSAD2 SAMHD1 SH2D1A SLA2 SMCR8 SPINK5 SPN SPNS2 SPPL2A SPPL2B SYK TGFB2 TIRAP
TKFC TNFSF4 TREM2 WDR41 XIAP
